cytoplasmic stress granule
Aspergillus nidulans FGSC A4, Gene Ontology annotations

A dense aggregation in the cytosol composed of proteins and RNAs that appear when the cell is under stress.

Identifier: GO:0010494
Synonyms: cytoplasmic mRNP granule; stress granule
Parent terms: is a cytoplasmic ribonucleoprotein granule
Aspect: cellular component
Evidence codes: IBA biological aspect of ancestor; IEA electronic annotation

Genes annotated directly (3):
- dbp5 (ATP-dependent RNA helicase DBP5): is active in, IBA | located in, IEA
- pab1 (polyadenylate-binding protein fabM): is active in, IBA | located in, IEA
- tif32 (translation initiation factor eIF3 core subunit tif32): is active in, IEA

Genes annotated directly: located in, IEA (7):
- ANIA_01380 (methionine--tRNA ligase MES1)
- ANIA_02080 (translation termination factor GTPase eRF3)
- ANIA_06060 (putative eukaryotic translation initiation factor subunit eIF-4F)
- ANIA_08853 (translation termination factor snpA)
- ded1
- nip1 (translation initiation factor eIF3 core subunit c)
- ssdA (mRNA-binding translational repressor SSD1)

Genes annotated directly: is active in, IBA (9):
- ANIA_01288 (La domain family)
- ANIA_01325 (putative PAB1 binding protein (Pbp1))
- ANIA_05962 (RNA-binding protein)
- ANIA_07480 (putative differentiation regulator (Nrd1))
- ANIA_08055 (putative RNA binding protein (Arp))
- ANIA_08268 (NTF2 and RRM domain protein)
- ANIA_10164 (nuclear and cytoplasmic polyadenylated RNA-binding protein pub1)
- dhh1 (DExD/H-box ATP-dependent RNA helicase DHH1)
- tif1 (translation initiation factor tif1)
